Organism: Macaca mulatta
Source: Gene Ontology annotations
Aspect: biological process
Evidence codes: IEA electronic annotation

Genes annotated directly (3):
- GTSF1 (gametocyte specific factor 1): involved in, IEA
- PIWIL1 (piwi like RNA-mediated gene silencing 1): involved in, IEA
- PIWIL2 (piwi like RNA-mediated gene silencing 2): involved in, IEA

GO term: piRNA-mediated gene silencing by mRNA destabilization
A cytoplasmic post-transcriptional gene silencing pathway in which piRNAs direct the cleavage of target mRNAs. The target mRNA, often transcribed from a transposable element, is destabilized by the activity of a PIWI class endonuclease within the piRNA-induced silencing complex. This may also be accompanied by mRNA deadenylation and decapping.
Identifier: GO:0140991
Parent terms: is a regulatory ncRNA-mediated post-transcriptional gene silencing; is a mRNA destabilization
